# RP11-506H20.1

Organism: Homo sapiens
Source: miEAA, NPInter mature

microRNAs (1):
hsa-miR-106a-3p
